P-type calcium transporter activity
Macaca mulatta, Gene Ontology annotations

Enables the transfer of a solute or solutes from one side of a membrane to the other according to the reaction: ATP + H2O + Ca2+(in) = ADP + phosphate + Ca2+(out).

Identifier: GO:0005388
Synonyms: ATP-dependent calcium transmembrane transporter activity; calcium transmembrane transporter activity, phosphorylative mechanism; calcium transporting ATPase activity; calcium-transporting ATPase activity
Parent terms: is a calcium ion transmembrane transporter activity; is a P-type ion transporter activity; is a ATPase-coupled monoatomic cation transmembrane transporter activity
Child terms with annotated genes: P-type calcium transporter activity involved in regulation of cardiac muscle cell membrane potential (1); P-type calcium transporter activity involved in regulation of presynaptic cytosolic calcium ion concentration (1); P-type calcium transporter activity involved in regulation of postsynaptic cytosolic calcium ion concentration (1)
Aspect: molecular function
Evidence codes: IBA biological aspect of ancestor; IEA electronic annotation

Genes annotated directly (2):
- ATP2A2 (ATPase sarcoplasmic/endoplasmic reticulum Ca2+ transporting 2): enables, IEA
- ATP2B1 (ATPase plasma membrane Ca2+ transporting 1): enables, IEA

Genes annotated directly: enables, IEA; IBA (7):
ATP2C1, ATP2B4, ATP2A3, ATP2A1, ATP2B2, ATP2C2, ATP2B3
